Organism: Homo sapiens
Source: DISEASES (Jensen lab), knowledge channel; confidence from 1 to 5

Genes annotated directly (1):
- SLITRK1 (SLIT and NTRK like family member 1): confidence 5, MedlinePlus

Term: tic disorder
A specific developmental disorder that is characterized by the persistent presence of involuntary brief movements or sounds occurring intermittently and unpredictably out of a background of normal motor activity.
Identifier: DOID:2769
Synonyms: childhood tic disorder; childhood tic disorders; Motor Tic Disorder; Motor Tic Disorders; PHONIC TICS; Post Traumatic Tic Disorder
Parent terms: is a specific developmental disorder; is a movement disease; is a Neurodevelopmental Disorders
Child terms with annotated genes: Gilles de la Tourette syndrome (1)
